Organism: Mus musculus
Source: Alliance of Genome Resources curated wild-type expression
Aspect: anatomical structure

Genes expressed here (1):
- Myh7b (myosin, heavy chain 7B, cardiac muscle, beta): (TS28, western) PMID:22422726

Structure: rectus extraocular muscle
Identifier: EMAPA:36921
Parent terms: is a oculomotor muscle
